Set: FRMD1
Species: Homo sapiens
Database: Enrichr library BioPlex 2017
Set type: proteins that physically interact with the named protein or belong to its complex
Resource: http://bioplex.hms.harvard.edu/

Genes (45):
A2ML1, ALDH3A1, AMER1, AMY1C, ANXA1, BPIFA2, BPIFB2, CA6, CALML3, CALML5, CRNN, CST1, CST2, CST4, CST5, DMBT1, DSG3, DSTYK, ECM1, EVPL, GBP6, HBB, IGHA1, IGHA2, IGHG2,
IGLL5, ITPR3, IVL, JCHAIN, KIAA0232, LTF, LYZ, MPO, MUC5B, MUC7, PASK, PIGR, PPL, SCEL, SERPINB4, SERPINB5, SKAP2, SPRR3, TRAF7, ZG16B
